Organism: Homo sapiens
Source: GenCC gene-disease validity submissions

Genes (1):
- CTNS (cystinosin, lysosomal cystine transporter): supportive (autosomal recessive, Orphanet) PMID:20301574

Disease: nephropathic infantile cystinosis
Identifier: MONDO:0018467
